# distal arthrogryposis type 1

Organism: Homo sapiens
Source: DISEASES (Jensen lab), knowledge channel; confidence from 1 to 5

A distal arthrogryposis characterized by autosomal domiant inheritance of contractures of the distal regions of the hands and feet with no facial involvement or other anomalies.

Genes annotated directly (2):
- TPM2 (tropomyosin 2): confidence 5, MedlinePlus
- MYBPC1 (myosin binding protein C1): confidence 5, MedlinePlus

Identifier: DOID:0111596
Synonyms: AMCD1; DA1; digitotalar dysmorphism; distal arthrogryposis multiplex congenita, type 1; distal arthrogryposis multiplex congenita, type I; hereditary ulnar drift
Parent terms: is a distal arthrogryposis; is a Congenital Foot Deformities; is a Congenital Hand Deformities
